# mitochondrial DNA depletion syndrome 3

Organism: Mus musculus
Source: Rat Genome Database disease ontology annotations
Evidence codes: IAGP association of genotype and phenotype; IMP mutant phenotype; ISO sequence orthology

A mitochondrial DNA depletion syndrome that is characterized by onset in infancy of progressive liver failure and neurologic abnormalities, hypoglycemia, and increased lactate in body fluids, and has material basis in autosomal recessive inheritance of homozygous or compound heterozygous mutation in the deoxyguanosine kinase gene on chromosome 2p13.

Genes annotated directly (2):
- Mpv17 (MpV17 mitochondrial inner membrane protein): IAGP from MouseDO
- Dguok (deoxyguanosine kinase): IMP PMID:31127938; ISO from OMIM; ISO from ClinVar PMID:11687800

Identifier: DOID:0080121
Synonyms: mitochondrial DNA depletion syndrome 3 (hepatocerebral type); mitochondrial DNA depletion syndrome 3, hepatocerebral; MTDPS3
Parent terms: is a autosomal recessive disease; is a mitochondrial DNA depletion syndrome; is a hepatic encephalopathy
